# very-low-density lipoprotein particle assembly

Organism: Homo sapiens
Source: Harmonizome dataset GO Biological Process Annotations 2025
Set type: biological process
Association: gene-biological process associations from curated gene annotations
Measurement: association by literature curation

The aggregation and arrangement of proteins and lipids in the liver to form a very-low-density lipoprotein particle. (Gene Ontology, GO_0034379)

Genes (11):
- APOC1 (apolipoprotein C1)
- CIDEB (cell death inducing DFFA like effector b)
- SOAT2 (sterol O-acyltransferase 2)
- LPCAT3 (lysophosphatidylcholine acyltransferase 3)
- ACSL3 (acyl-CoA synthetase long chain family member 3)
- APOB (apolipoprotein B)
- MFSD2A (MFSD2 lysolipid transporter A, lysophospholipid)
- MTTP (microsomal triglyceride transfer protein)
- DGAT1 (diacylglycerol O-acyltransferase 1)
- APOC3 (apolipoprotein C3)
- SOAT1 (sterol O-acyltransferase 1)

Link: http://amigo.geneontology.org/amigo/term/GO:0034379
